# polymorph layer of TuStr

Organism: Mus musculus
Source: Enrichr library Allen Brain Atlas
Set type: genes expressed above or below the brain average in a brain structure
Resource: http://www.brain-map.org/

Up-regulated or higher (301):
Aarsd1, Abcb9, Ablim2, Acvr2b, Acy1, Adamts9, Adcy5, Adora2a, Aif1l, Apol6, Arg2, Arhgap10, Arl13b, B3gnt2, Bcl11b, Bcr, Bhlhb9, Bpifa1, Btg3, C12ORF50, C15ORF52, C17ORF70, Ca12, Cacna1h, Cacna2d3,
Calr3, Cbr3, Ccm2, Cd19, Cd4, Cd5, Cdc42ep3, Cdhr3, Cdk19, Cdk4, Cdo1, Cep63, Chmp1b, Chn2, Chrm4, Ciz1, Clhc1, Clip4, Cnfn, Cog8, Col9a3, Cox15, Cpne5, Crybg3, Cxcl14,
Cyld, Cpn1, CYP3A7, D5Ertd579e, Dcbld1, Ddx5, Dgkb, Dgki, Dhcr7, Dlx6, Dmrt1, Dnajb4, Dnmbp, Dolpp1, Drd1, Drd2, Drd3, Dyrk1b, Eaf2, Ebf4, Efhc1, Efhc2, Egln2, Egr4, Elmo1,
Elmod1, Erlin1, F2, Fasl, Fastkd5, Fat3, Fbxo48, Fbxo8, Filip1, Fis1, Flrt3, Foxl1, Gabrd, Garin1b, Gata2, Gcnt3, Glce, Gmnn, Gnal, Gnb5, Gng7, Gpr149, Gpr6, Gpr83, Gpr88,
Gprin3, Gsg1l, Gtf2h1, Gtf3c5, Gucy1a1, Hand1, Hesx1, Hhipl1, Hirip3, Hltf, Hoxc8, Hsf2bp, Htr1b, Htr2a, Htr4, Htr5a, Hyal3, Iapp, Ifnar1, Il20, Inf2, Irak3, Isl1, Itga5, Itgav,
Itgb8, Ivns1abp, Kazn, Kcna5, Kcnab1, Kcnip2, Kcnj2, Kcnk2, KIAA1211L, KIAA1462, Kif18a, Kprp, Lingo3, Lmo1, Lpl, Lrrk2, Lrrtm3, Ltbr, Mchr1, Mep1a, Mepce, MGC50722, Mn1, Myo1b, Nanos1,
Necab2, Neu4, Nfx1, Ngef, Npffr2, Nphp1, Nr0b1, Nr2c1, Nr2c2ap, Nrarp, Nrp2, Nts, Nup93, Osbpl8, Otof, Otulinl, Padi4, Papolb, Pard3, Parp3, Pbld1, Pcdha6, Pcdhga7, PCDHGB3, Pcmtd1,
Pcp4, Pde10a, Pde4b, Pde7b, Pde8b, Pdyn, Pebp4, Peli1, Penk, Phactr1, Pik3c2b, Pik3r4, Pitpnm2, Plekha5, Pnpla1, Pold1, Polr3d, Pou3f4, Ppp1ca, Ppp1r2, Ppp1r7, Ppp1r9a, Ppp2r2a, Ppp4r1, Prkar2b,
Prkch, Prss46, Psapl1, Psmc3ip, Ptges, Pttg1ip, Rarb, Rasd2, Rasgrp2, Rbck1, Rem2, Rgs2, Rgs20, Rgs9, Rhebl1, Ric8b, Ripply3, Rnase4, Rnasel, Rnpepl1, Robo1, Romo1, Rps6ka4, Rps6ka5, Rrad,
Rragd, Rtp2, Ryr1, S100pbp, Sema5b, Serpina9, Sertad4, Sh2d5, Sh3rf2, Shkbp1, Slc13a5, Slc17a8, Slc22a1, Slc22a3, Slc39a2, Slc41a1, Slc4a11, Slc4a4, Slpi, Smad4, Smg5, Smpd3, Snip1, Sntg2, Snx20,
Snx25, Snx8, Spaca1, Spata13, Spata6, Spats1, Speg, Spry2, Spryd4, Ssh2, Strn, Stx11, Sumo3, Sun2, Sytl5, Tac1, Tacr1, Tbc1d23, Tbc1d30, Tbc1d8, Tesc, Tiam1, Tlcd2, Tmem213, Tmem88,
Tmod1, Tmtc1, Tnni1, Tomm70a, Traip, Trim50, Trip6, Trps1, Ttc29, Usp28, Vldlr, Vwa2, Washc1, Wdhd1, Wdpcp, Wfs1, Wnk4, Wnt2, Ybx1, Zbed3, Zfp516, Zfp598, Zfyve28, ZNF502, Znrf1,
Zswim6

Down-regulated or lower (300):
Abcg8, Abhd8, Abra, Acadl, Adam11, Adamts2, Adamts1, Adamtsl2, Adcy4, Adcyap1, Adgrv1, Adipor2, Adora3, Aifm3, Ak4, Akr7a5, Aldh4a1, Aldh7a1, Alpk3, Ankrd13d, Anln, Ano10, Ate1, Atp9b, Bend6,
Brd9, C11ORF74, C12ORF66, C16ORF13, C16ORF90, C17ORF53, C1ORF115, C1ORF228, C2ORF61, C2ORF72, C9ORF64, Cacna1g, Capns1, Cars1, Caskin1, Casp9, Cast, Ccdc138, Ccdc42, Ccdc61, Ccdc82, Ccdc90b, Cct8, Cd63, Cd81,
Cd83, Cdc7, Cdh22, Cebpg, Cldn17, Clk3, Clpb, CMTM2, Cndp1, Cnmd, Cnr2, Cog7, Col12a1, Col15a1, Col4a1, Col8a1, Crbn, Crim1, Crls1, Crybg2, Csf1, Ctps1, Cubn, Cys1, Ddx31,
Ddx55, Dstn, Dtx1, Dync2h1, Egflam, Enkur, Ephb3, Eppin, Ets1, F2r, Fam149a, Fam161b, Fam170b, Fanci, Fasn, Fbxl17, Fbxl8, Fgf13, Fgf21, Fgf23, Flnb, Fmnl3, Fxyd5, Fzd2, G6pc3,
Gabrq, Gal, Gga3, Ghsr, Gjb6, Glb1l3, Gp2, Gpr179, Gpsm3, Gria4, Gtf2a1, Gyg1, Hdac7, Hjurp, Hoxd8, Htra2, Ifnk, Ift46, Ift81, Igfbp5, Il1r1, Ing3, Insig1, Iqcj, Iqsec1,
Irak4, Irx4, Itih3, Jag2, Jak1, Jrkl, Khdrbs2, Klhdc10, Klhl34, Klrb1, Kndc1, Lamtor2, Laptm4a, Lat, Lax1, Lepr, Lgi4, Limk1, Lmtk3, LOC100507656, Ly75, Map2k2, Marchf11, Marchf8, Marco,
Mast1, Mast4, Mavs, Mgmt, Mipol1, Mmaa, Mpi, Msx1, Mthfsd, Myb, Myof, Nap1l3, Nckipsd, Ncoa7, Ndufc1, Nid1, Ninl, Nkain4, Nol10, Npas1, Nprl3, Oat, Odf2, Or10w1, Or11h6,
Or51s1, Or56a4, Orc3, Osr1, Otos, Otx2, Pabir2, Pals1, Pax7, Pcbp4, Pcdh7, Pcdhb2, Pcdhb6, Pcdhgc4, Pdcd2, Phf20, Phldb2, Pik3c2a, Pkd2l1, Pkn3, Pla2g12a, Pla2g7, Plg, Pnck, Pnliprp1,
Pnma3, Podxl2, Polr2a, Pparg, Prdm5, Prdx1, Prkaa1, Prom2, Prox1, Prpf40b, Prr9, Pstpip1, Pygb, Rab38, Rab44, Rab4b, Rere, Rimklb, Rps10, Rps17, RSPH3, Rwdd2a, Sall4, Scarb2, Scg3,
Scgb3a1, Scn7a, Sec24d, Selenon, Sema4g, Septin2, SERPINA3, Serpinb12, Ska1, Slc1a6, Slc22a4, Slc2a2, Slc35d1, Slc35e3, Slc38a12, Slc6a9, Slc7a13, Slit2, Smoc1, Spag5, Spag8, Sqle, Srsf11, Syt4, Syt8,
Taf9b, TAZ, Tbx22, Me1, Tdp2, Tdrd5, Tead1, Terf2, Tfam, Them4, Thsd4, Tie1, Tmem145, Tmem150c, Tmem232, Tmprss11f, Tonsl, Tsen2, Tshz2, Tspan6, Ttc38, Ttll8, Tubd1, Tulp4, Tyw2,
Uba2, Ubqln3, Ubxn11, Ulbp1, Uqcr11, Usp53, UTP14C, Vamp3, Vit, Vsig10, Wdr77, Wfdc1, Wnt9a, Xbp1, Xkr9, Xrra1, Yipf2, Ywhaq, Zbtb33, Zbtb4, Zbtb42, Zfp512, Zic4, Zmat2, Znhit2
